Organism: Drosophila melanogaster
Source: Alliance of Genome Resources curated wild-type expression

Genes expressed here (5):
- Hand (hand): (adult stage, in situ reporter) PMID:16455308; (embryonic stage 16, in situ reporter) PMID:18430414; 4 more
- zfh1 (Zn finger homeodomain 1): (embryonic stage 17, in situ reporter) PMID:18430414; (embryonic stage 16, in situ reporter) PMID:18430414
- eve (even skipped): (embryonic stage 16, in situ reporter) PMID:18430414; (embryonic stage 17, in situ reporter) PMID:18430414
- Act79B (Actin 79B): (adult stage, in situ reporter) PMID:2499492
- prc (pericardin): (embryonic stage 17, in situ reporter) PMID:18430414; (embryonic stage 16, in situ reporter) PMID:18430414

Structure: scutellar pulsatile organ
A small band of muscle fibers that spans the angle where the scutellum joins a ridge running down to the base of the wing. It functions in the pumping of hemolymph.
Identifier: FBbt:00003174
Synonyms: accessory wing circulatory organ; paired scutellar pulsatile organ; SPO; wing heart; wing pulsatile organ
Parent terms: is a pulsatile organ; part of adult mesothoracic segment
